# Human parechovirus VP3 protein (gene: polyprotein)

Organism: Homo sapiens
Source: Enrichr library Virus-Host PPI P-HIPSTer 2020
Set type: human proteins that interact, or are predicted to interact, with a virus or viral protein
Resource: http://phipster.org/

Genes (9):
- ATM (ATM serine/threonine kinase)
- BRCA1 (BRCA1 DNA repair associated)
- ELAVL1 (ELAV like RNA binding protein 1)
- FN1 (fibronectin 1)
- GRB2 (growth factor receptor bound protein 2)
- NPM1 (nucleophosmin 1)
- SRC (SRC proto-oncogene, non-receptor tyrosine kinase)
- STAT1 (signal transducer and activator of transcription 1)
- STAT3 (signal transducer and activator of transcription 3)
